Organism: Mus musculus
Source: singleCellBase
Tissue: Heart

Markers, PMID 29346760 (2):
Cnp, Plp1

Markers, PMID 32130914 (2):
Kcna1, Plp1

Cell type: Schwann cells, Heart
Papers: Single-Cell Transcriptional Profiling Reveals Cellular Diversity and Intercommunication in the Mouse Heart | Dynamic Interstitial Cell Responseduring Myocardial Infarction PredictsResilience to Rupture in Genetically Diverse Mouse
